# diphenoxylate pharmacodynamics pathway

Organism: Rattus norvegicus
Source: Rat Genome Database Pathway Ontology annotations
Evidence codes: ISO sequence orthology

The pathway of diphenoxylate-target interaction and of the biochemical or physiological responses to drug. Diphenoxylate is used for the treatment of diarrhea. Genetic variations can cause differences in the response of the organism to the drug.

Genes annotated directly: ISO from SMPDB (30):
Drd1, Htr1a, Atp1a1, Oprm1, Atp1a3, Chrnb2, Scn1b, Pomc, Kcnd2, Adra1a, Pcsk2, Chrna4, Fxyd2, Cacna1a, Grin1, Atp1a2, Atp1b1, Atp1b2, Grin3a, Atp1b3, Slc6a2, Grin2a, Kcnip2, Slc6a4, Cacna2d2,
Scn10a, Cacnb1, Atp1b4, Atp1a4, Slc6a3

Identifier: PW:0002572
Parent terms: is a diphenoxylate drug pathway
